GABBR1 (Homo sapiens): relations recorded in curated interaction databases

GABBR1 interacts with ABL1 (IntAct) [PMID 17474147]; ADGRG2 (HPRD) [PMID 15174051]; ADRA1B (HPRD) [PMID 15174051]; AGA (HPRD) [PMID 15174051]; AHSG (HPRD) [PMID 15174051]; ALB (IntAct/BioGRID/HPRD) [PMID 15174051]; AMPD3 (HPRD) [PMID 15174051]; AP1M1 (HPRD) [PMID 15174051]; AP4E1 (HPRD) [PMID 15174051]; APOA1 (HPRD) [PMID 15174051]; APOA2 (HPRD) [PMID 15174051]; APOA4 (HPRD) [PMID 15174051]; APOC1 (HPRD) [PMID 15174051]; APOC2 (HPRD) [PMID 15174051]; APOC3 (HPRD) [PMID 15174051]; APOE (HPRD) [PMID 15174051]; ATF4 (BioGRID) [PMID 11087824]; ATF5 (BioGRID/HPRD) [PMID 11087824]; ATM (HPRD) [PMID 15174051]; BBC3 (HPRD) [PMID 15174051]; BDKRB1 (IntAct/BioGRID) [PMID 28298427]; CABLES1 (HPRD) [PMID 15174051]; CAMTA1 (HPRD) [PMID 15174051]; CASR (BioGRID) [PMID 17591780]; CCR8 (IntAct/BioGRID) [PMID 28298427].
GABBR1 interacts with CDC45 (HPRD) [PMID 15174051]; CDCP1 (HPRD) [PMID 15174051]; CEP44 (HPRD) [PMID 15174051]; CFB (HPRD) [PMID 15174051]; CFD (HPRD) [PMID 15174051]; CFH (HPRD) [PMID 15174051]; CHFR (IntAct/HPRD) [PMID 16169070]; CHKB (HPRD) [PMID 15174051]; CLCA2 (HPRD) [PMID 15174051]; CNOT1 (HPRD) [PMID 15174051]; CPEB2 (BioGRID) [PMID 22157746]; CRB1 (HPRD) [PMID 15174051]; CRELD1 (BioGRID) [PMID 33961781]; CRK (IntAct) [PMID 17474147]; CROT (HPRD) [PMID 15174051]; CST3 (HPRD) [PMID 15174051]; CTSL (HPRD) [PMID 15174051]; DCD (HPRD) [PMID 15174051]; DDIT3 (BioGRID) [PMID 16081421]; DERL1 (HPRD) [PMID 15174051]; DGKG (HPRD) [PMID 15174051]; DICER1 (HPRD) [PMID 15174051]; DMD (HPRD) [PMID 15174051]; DRD2 (IntAct/BioGRID) [PMID 28298427]; F2 (HPRD) [PMID 15174051].
GABBR1 interacts with F7 (HPRD) [PMID 15174051]; FGA (HPRD) [PMID 15174051]; FN1 (HPRD) [PMID 15174051]; FYN (IntAct) [PMID 17474147]; GABBR2 (BIND/IntAct/DIP/BioGRID/HPRD) [PMID 9872316, 10075644, 15660124, 16724110, 24305054, 24658140 and 5 more]; GABRA1 (HPRD) [PMID 14966130]; GABRB2 (HPRD) [PMID 14966130]; GABRG2 (HPRD) [PMID 14966130]; GARIN5B (HPRD) [PMID 15174051]; GCN1 (HPRD) [PMID 15174051]; GFAP (HPRD) [PMID 15174051]; GJC2 (HPRD) [PMID 15174051]; GNAO1 (BioGRID) [PMID 17185339]; GNB1 (BioGRID) [PMID 16809021]; GNG2 (BioGRID) [PMID 16809021]; GOLGA5 (BioGRID) [PMID 33961781]; GPR37 (IntAct/BioGRID) [PMID 28298427]; GRAP2 (HPRD) [PMID 15174051]; GRB2 (IntAct) [PMID 17474147]; GSN (HPRD) [PMID 15174051]; HNRNPH1 (BioGRID) [PMID 26760575]; HP (HPRD) [PMID 15174051]; HPX (HPRD) [PMID 15174051]; IGDCC4 (HPRD) [PMID 15174051]; IGHG1 (HPRD) [PMID 15174051].
GABBR1 interacts with IGKC (HPRD) [PMID 15174051]; ITGA2 (HPRD) [PMID 15174051]; ITGB5 (HPRD) [PMID 15174051]; ITIH1 (HPRD) [PMID 15174051]; JAKMIP1 (BioGRID/HPRD) [PMID 14718537]; JARID2 (HPRD) [PMID 15174051]; KCNJ3 (BioGRID) [PMID 16809021]; KCNJ6 (BioGRID) [PMID 17185339]; KCNMA1 (HPRD) [PMID 15174051]; KCTD16 (BioGRID) [PMID 30971491]; KLK3 (HPRD) [PMID 15174051]; KRT1 (HPRD) [PMID 15174051]; KRT10 (HPRD) [PMID 15174051]; KRT13 (HPRD) [PMID 15174051]; KRT14 (HPRD) [PMID 15174051]; KRT16 (HPRD) [PMID 15174051]; KRT5 (HPRD) [PMID 15174051]; KRT6A (HPRD) [PMID 15174051]; KRT6B (HPRD) [PMID 15174051]; KRT9 (HPRD) [PMID 15174051]; LAT (HPRD) [PMID 15174051]; LDB3 (HPRD) [PMID 15174051]; MAX (IntAct/BioGRID) [PMID 20195357]; MFSD8 (BioGRID) [PMID 33961781]; MIA2 (HPRD) [PMID 15174051].
GABBR1 interacts with MTFR1 (BioGRID) [PMID 33961781]; MTFR2 (BioGRID) [PMID 33961781]; MYL4 (HPRD) [PMID 15174051]; NCK1 (IntAct) [PMID 17474147]; NCOA3 (HPRD) [PMID 15174051]; NLRC4 (HPRD) [PMID 15174051]; NPHS1 (HPRD) [PMID 15174051]; NSF (IntAct/HPRD) [PMID 16724110]; OBSL1 (HPRD) [PMID 15174051]; OR2T6 (HPRD) [PMID 15174051]; OR3A2 (HPRD) [PMID 15174051]; OR8D2 (HPRD) [PMID 15174051]; ORMDL2 (BioGRID) [PMID 33961781]; ORMDL3 (BioGRID) [PMID 33961781]; PALB2 (HPRD) [PMID 15174051]; PCDH1 (HPRD) [PMID 15174051]; PCED1B (HPRD) [PMID 15174051]; PDE4B (HPRD) [PMID 15174051]; PDZRN4 (HPRD) [PMID 15174051]; PEG3 (HPRD) [PMID 15174051]; PF4V1 (HPRD) [PMID 15174051]; PIK3R1 (IntAct) [PMID 17474147]; PLA2G4F (HPRD) [PMID 15174051]; PLAG1 (HPRD) [PMID 15174051]; POU6F2 (HPRD) [PMID 15174051].
GABBR1 interacts with PPBP (HPRD) [PMID 15174051]; PPP1R12A (BioGRID) [PMID 33961781]; PPP1R13L (BioGRID) [PMID 33961781]; PRG4 (HPRD) [PMID 15174051]; PRSS3 (HPRD) [PMID 15174051]; QTRT2 (HPRD) [PMID 15174051]; RANBP2 (HPRD) [PMID 15174051]; RANBP3 (HPRD) [PMID 15174051]; RESF1 (HPRD) [PMID 15174051]; RGS4 (BioGRID) [PMID 17185339]; RLF (HPRD) [PMID 15174051]; RYR2 (HPRD) [PMID 15174051]; SACS (HPRD) [PMID 15174051]; SCAF1 (HPRD) [PMID 15174051]; SCN5A (HPRD) [PMID 15174051]; SEC61B (HPRD) [PMID 15174051]; SEMA6C (HPRD) [PMID 15174051]; SERPING1 (HPRD) [PMID 15174051]; SETX (HPRD) [PMID 15174051]; SGO2 (HPRD) [PMID 15174051]; SH3BP5 (HPRD) [PMID 15174051]; SLA2 (HPRD) [PMID 15174051]; SLC1A5 (HPRD) [PMID 15174051]; SLC25A13 (HPRD) [PMID 15174051]; SLC9A8 (HPRD) [PMID 15174051].
GABBR1 interacts with SMO (IntAct/BioGRID) [PMID 28298427]; SORBS3 (HPRD) [PMID 15174051]; SPAST (HPRD) [PMID 15174051]; SPATA31A7 (HPRD) [PMID 15174051]; ST13 (HPRD) [PMID 15174051]; THRAP3 (HPRD) [PMID 15174051]; TIAM1 (HPRD) [PMID 15174051]; TLN2 (HPRD) [PMID 15174051]; TMEM115 (HPRD) [PMID 15174051]; TPD52L1 (BioGRID) [PMID 33961781]; TRAPPC11 (HPRD) [PMID 15174051]; TSC22D1 (HPRD) [PMID 15174051]; TTN (HPRD) [PMID 15174051]; TTPAL (HPRD) [PMID 15174051]; TTR (HPRD) [PMID 15174051]; USP14 (BioGRID) [PMID 26817839]; YWHAZ (HPRD) [PMID 11178869]; ZDHHC17 (BioGRID) [PMID 33961781]; ZNF232 (HPRD) [PMID 15174051]; ZNF292 (HPRD) [PMID 15174051]; ZZEF1 (BioGRID) [PMID 33961781].
GABBR1 is in a complex with GABBR2 (IntAct/CORUM) [PMID 9872316, 14681455].